# adenosylhomocysteinase activity

Organism: Caenorhabditis elegans
Source: Gene Ontology annotations
Aspect: molecular function
Evidence codes: IBA biological aspect of ancestor; IEA electronic annotation; ISS sequence or structural similarity

Catalysis of the reaction: S-adenosyl-L-homocysteine + H2O = adenosine + L-homocysteine.

Genes annotated directly (1):
- ahcy-1 (Adenosylhomocysteinase): enables, IEA; ISS; IBA

Identifier: GO:0004013
Parent terms: is a hydrolase activity, acting on carbon-sulfur bonds
